B cell, Bone
Homo sapiens, CellMarker 2.0

Cell Ontology: CL:0000236
Papers: Epigenomics and Single-cell Sequencing Define a Developmental Hierarchy in Langerhans Cell Histiocytosis. Cancer discovery 2019 (PMID 31345789)
Tissue: Bone
Condition: normal

Marker genes (1):
- CD19 (CD19 molecule): experiment (PMID 31345789)
